Organism: Macaca mulatta
Source: Gene Ontology annotations
Aspect: molecular function
Evidence codes: IBA biological aspect of ancestor; IEA electronic annotation; ISS sequence or structural similarity

Genes annotated directly (2):
- HMGA1 (high mobility group AT-hook 1): enables, IBA
- HMGA2 (high mobility group AT-hook 2): enables, IBA; ISS

Genes annotated directly: enables, IEA (4):
HAND2, MEF2C, H1-0, LIN54

GO term: minor groove of adenine-thymine-rich DNA binding
Binding to a DNA structure formed by the minor groove of adenine-thymine-rich DNA regions. Examples of proteins having this function are AT-rich interaction domain (ARID)-containing proteins.
Identifier: GO:0003680
Synonyms: AT binding; AT DNA binding; AT-rich DNA binding
Parent terms: is a DNA secondary structure binding
